Disease: primary ciliary dyskinesia 33
Species: Mus musculus
Database: Rat Genome Database disease ontology annotations
Description: A primary ciliary dyskinesia that is characterized by autosomal recessive inheritance with recurrent upper and lower respiratory infections and has material basis in homozygous mutation in the GAS8 gene on chromosome 16q24.
Identifier: DOID:0110619
Synonyms: CILD33; CILIARY DYSKINESIA, PRIMARY, 33, WITHOUT SITUS INVERSUS; GAS8-RELATED DISORDER
Parent terms: is a primary ciliary dyskinesia
Evidence codes: IAGP association of genotype and phenotype; ISO sequence orthology

Genes annotated directly (1):
- Drc4 (dynein regulatory complex subunit 4): IAGP from MouseDO; ISO from OMIM; ISO from ClinVar PMID:16199547
